Disease: Infectious peritonitis
Species: Homo sapiens
Database: DisGeNET, all sources
UMLS: C1264610
Class: Disease or Syndrome

Score below 0.1, mostly text-mined (11):
- CALML3 (calmodulin like 3)
- CDSN (corneodesmosin)
- HMGB1 (high mobility group box 1)
- HP (haptoglobin)
- AGFG1 (ArfGAP with FG repeats 1)
- IFNAR2 (interferon alpha and beta receptor subunit 2)
- IRF1 (interferon regulatory factor 1)
- TMPRSS2 (transmembrane serine protease 2)
- VTN (vitronectin)
- CSRP3 (cysteine and glycine rich protein 3)
- COTL1 (coactosin like F-actin binding protein 1)
